KLF1 (KLF transcription factor 1)
Homo sapiens, ChEA3 tissue library, muscle

Content: genes co-expressed with the factor in samples of this tissue

Co-expressed genes (300):
RBM38, WNT11, AMHR2, RABL6, ZNF853, ALDH4A1, KLHDC3, CERS1, RSPO3, CTNNBIP1, ALKBH7, FANCE, NRL, MVB12B, RAMP2, GDF1, CTB-60B18.23, NT5M, RASSF10, LIPT2, BZW2, HPN, CDKN1B, GET4, ATP5MC2,
ORAI1, ECI1, PIP4K2B, THAP11, FZD9, SCMH1, OAZ2, PRSS56, PPP1R16A, NCK2, FRS3, MRPL10, UBQLN4, SYNGR2, MESP1, PUDP, REPIN1, STARD10, RCSD1, TBKBP1, PWWP2B, SLC2A8, ASB13, AC007325.4, NGRN,
NXN, PXMP2, ART5, R3HCC1, TAL2, PDCD2L, BAG1, PRRT4, MARK4, ATG4D, TMEM121B, NEURL2, KCNN2, PLAAT1, TAF6L, RASL10B, FRAT1, CITED4, HSD17B8, TLE5, QDPR, CDC34, AKAP7, FAM89B, ACTA1,
DCXR, CACNG6, MRPL38, C11orf71, COX5A, PATZ1, HADH, MCRIP2, PAIP1, TIMM17B, GPRC5C, FITM1, HSPB2, SIRT3, EEFSEC, ACTR1B, HDHD5, OXA1L, DECR2, IL17D, SMDT1, ST13, PRUNE1, PRDX2, MTFR1L,
HSPB2-C11orf52, QARS, MED24, NEURL1B, STK11, FRAT2, TMEM203, DMAC1, FOXO4, RNF5, MAP6D1, GRK2, ERI3, TM6SF1, GSTM4, FAHD2B, MYL2, DUSP26, DNAJC4, ZNF541, E2F6, UBL7, RADIL, TRIM50, ANKRD46,
DUSP28, GTPBP6, CYC1, PTGES3L, TUSC2, SPSB3, PEX19, SEPHS1P6, MYLIP, PTGES2, SMARCD3, MAF1, SLC35B1, NR2F6, ZMYND12, NAP1L4, BAG6, KCTD2, ZNF511, SIVA1, EFNA1, P2RY1, FXYD4, PLBD1, NKAIN1,
IDH3B, NFYC, SNX20, ACADS, RITA1, GARIN5A, NCBP2AS2, RAB4A, DEXI, STK25, SDR39U1, ZBTB42, RGL2, C22orf39, RP11-320L11.2, FBXO6, TMIE, FAM53C, UCK1, INPP5A, CHRNA10, ATPAF1, SIRT4, GPT2, NTF4,
SMYD2, ACTMAP, COMTD1, ANAPC16, TSPAN7, RP11-259G18.1, ACAD8, BCAT2, ZNF865, CACNG1, FASTK, UPK3A, ECHS1, ZNF517, PEBP1, GYG1, PMF1, TRAP1, ACOT2, ARHGEF4, TRAPPC6A, ZNF784, ATP5F1A, LRRC20, ZNF787,
KLHDC8B, PRADC1, MB, ZER1, ATP5F1B, PTPN5, CCDC97, KLHDC9, ST3GAL3, BCKDHA, PGP, NIPSNAP3B, LYRM9, DBNDD2, SNRNP25, COX8A, ZNF672, EMC6, UBE2QL1, FBXW4, DDX28, DCAF11, UNG, FXYD1, FECH,
MYL3, INKA1, PTPA, RILP, ATP6V1E2, NPEPL1, POLR2C, ATP23, HDAC11, CTDNEP1, KBTBD13, DHPS, DMAC2, POPDC3, FAAH, SLC35A4, IKZF4, CIMAP1D, SLC25A11, HMCES, PRKACA, TMOD1, MRPS7, MDH2, POMC,
PCIF1, ATP5F1D, ATP5PO, SLC24A3, TST, MPND, SFXN4, RSAD1, VARS2, HOXA7, MOAP1, DGCR6L, PALD1, PROB1, ZNF689, TLE2, NIPSNAP2, IDH2, UBE2E3, SMIM19, ABHD14A, EEF1A2, CLYBL, MRPS26, MRPL34,
CYYR1, GNPAT, AF186192.5, SELENOW, CNBD2, NDUFB11, BORCS6, USF2, ZC3HC1, UBL4A, COMMD7, SLC33A2, CH507-9B2.3, PEX5, LMO1, NDUFS3, DCUN1D2, ENDOG, TMEM52, PNMT, SNAPIN, RPP25L, PPP1R1A, GYPC, PTP4A3
